# congenital dyserythropoietic anemia type IIIa

Organism: Homo sapiens
Source: Rat Genome Database disease ontology annotations
Evidence codes: IAGP association of genotype and phenotype

A congenital dyserythropoietic anemia characterized by nonprogressive mild to moderate hemolytic anemia, macrocytosis in the peripheral blood, intravascular hemolysis, and giant multinucleated erythroblasts in the bone marrow and that has material basis in heterozygous mutation in the KIF23 gene on chromosome 15q23.

Genes annotated directly (1):
- KIF23 (kinesin family member 23): IAGP from ClinVar; IAGP from OMIM; IAGP from ClinVar PMID:17576681; 2 more

Identifier: DOID:0111399
Synonyms: anaemia with multinucleated erythroblasts; anemia with multinucleated erythroblasts; CDAN3A; CDA type 3A; hereditary benign erythroreticulosis
Parent terms: is a autosomal dominant disease; is a congenital dyserythropoietic anemia
